Organism: Mus musculus
Source: miEAA, miRTarBase mature

microRNAs (4):
mmu-miR-1199-5p, mmu-miR-15a-5p, mmu-miR-34b-5p, mmu-miR-9-5p

microRNA set: Rnf4
